# PLXNA3

Organism: Homo sapiens
Source: Harmonizome dataset Pathway Commons Protein-Protein Interactions
Set type: interacting protein
Association: protein-protein associations from low-throughput or high-throughput protein-protein interaction data
Measurement: association by data aggregation

plexin A3. This gene encodes a member of the plexin class of proteins. The encoded protein is a class 3 semaphorin receptor, and may be involved in cytoskeletal remodeling and as well as apoptosis. Studies of a similar gene in zebrafish suggest that it is important for axon pathfinding in the developing nervous system. This gene may be associated with tumor progression. [provided by RefSeq, Aug 2013] (NCBI Entrez Gene Database, 55558)

Genes (18):
CBFA2T3 CDK5 CRMP1 CSNK2B DPYSL2 DPYSL3 DPYSL4 DPYSL5 GSK3B LIMK1 MAPK8IP2 PAK1 PAK2 PAK3 PPP2CB RRAS SMN2 TK1

Link: http://www.ncbi.nlm.nih.gov/gene/55558
